# mRNA methylguanosine-cap decapping

Organism: Candida parapsilosis CDC317
Source: Gene Ontology annotations
Aspect: biological process
Evidence codes: IEA electronic annotation

Cleavage of the 5'-methylguanosine-cap of an mRNA. The methylguanosine-cap is present at the 5'-end of eukaryotic mRNAs. Decapping inactivates translation initiation and promotes 5'-to-3' decay of mRNA.

Genes annotated directly (1):
- CPAR2_107710 (uncharacterized protein): acts upstream of or within, IEA

Identifier: GO:0110156
Parent terms: is a mRNA metabolic process; is a RNA decapping
